# Facial Dysmorphism, Immunodeficiency, Livedo, and Short Stature

Organism: Homo sapiens
Source: Rat Genome Database disease ontology annotations
Evidence codes: IAGP association of genotype and phenotype

Genes annotated directly (1):
- POLE (DNA polymerase epsilon, catalytic subunit): IAGP from OMIM; IAGP from ClinVar PMID:17576681; IAGP from ClinVar PMID:20091185; 8 more

Identifier: DOID:9007936
Synonyms: FACIAL DYSMORPHISM-IMMUNODEFICIENCY-LIVEDO-SHORT STATURE SYNDROME; FILS
Parent terms: is a primary immunodeficiency disease; is a Livedo Reticularis; is a Growth Disorders; is a Skin Manifestations; is a Craniofacial Abnormalities
